PEBP1P2 (phosphatidylethanolamine binding protein 1 pseudogene 2)
Homo sapiens, LncTarD

Negatively regulated targets (1):
- CDK9 (cyclin dependent kinase 9): Atherosclerosis, cell proliferation(-);cell migration(-); PMID 32916601
